Set: HP_ABNORMAL_STERNUM_MORPHOLOGY
Species: Homo sapiens
Database: MSigDB 2026.2.Hs, Human Phenotype Ontology
Description: Abnormal sternum morphology. An anomaly of the sternum, also known as the breastbone. [https://orcid.org/0000-0002-0736-9199]
Exact source: HP:0000766

Members (498):
ALPK3, PIEZO2, GTF2IRD1, PRKG2, KDM5C, IFT172, GPC3, FKBP10, DYRK1A, PYCR1, EXTL3, PGAP2, CUX1, MRAS, KAT6A, COL13A1, SRY, HES7, BUD23, RAB33B, LMNA, LTBP2, HPGD, ZNF668, PCGF2,
SMS, SETBP1, XYLT2, IPO8, PLOD1, VPS33A, SMC3, SOX5, FRG1, ARL3, AEBP1, TGFBR2, BCORL1, COL11A2, CCBE1, CIROZ, TBCD, PIEZO1, ITCH, SMAD3, LMX1B, MAP3K20, GNB1, SYNE2, RMP64,
PIGV, PLXND1, SOS2, FMR1, SKI, NEU1, TNFRSF11B, MBTPS1, KIAA0753, FN1, MEGF8, HNRNPH2, PTPMT1, ATXN7L3, STX1A, MYPN, FRA10AC1, APC2, TRIP11, HDAC8, GJA8, NKX2-5, DYNC2LI1, SCARF2, PQBP1,
RFC2, PPIB, WDR19, PGAP3, FKBP6, ITGA7, DSE, PIGB, HSD17B4, BNIP1, UBTF, RPL17, ERF, TRPS1, OSGEP, ASAH1, HYOU1, DUX4, CTBP1, CD96, CREBBP, ADGRG1, B3GAT3, ASXL1, ARID1B,
LETM1, ABCC6, NPR3, HRAS, SMC1A, SLC9A6, MET, RAB5IF, PTPN11, KMT2A, MARS2, EIF4H, WNT5A, EP300, PPP2R1A, ATP7A, NOTCH3, FBN1, IL6ST, FAM149B1, BUB1B, CTNS, CRELD1, MAT2A, XYLT1,
DDR2, NALCN, POLR2A, LEF1, IFT43, PYROXD1, TOE1, PIGW, NKX3-2, IGF1R, CHST14, FBLN5, MEG3, NSD1, LTBP1, WDR11, GTPBP2, ORC6, GNPNAT1, PTEN, GZF1, CPLX1, DST, EVC, SH3PXD2B,
UCHL1, MAP2K1, MAP2K2, OBSL1, FDXR, CBL, TGDS, NUP107, FAM20C, COL2A1, RPS6KA3, GORAB, DNAJC30, EMILIN1, SLC37A4, BCL11A, ATP6V0A2, KIF7, AIFM1, MYH3, PAN2, SPTAN1, FIG4, TAF1, SCN4A,
COL5A1, TGFBR1, SCAF4, HNRNPH1, MAN1B1, EHMT1, SLC34A3, LIMK1, METTL27, BMP2, SLC16A2, GUSB, SLC13A1, HBA2, IFT122, KRT5, DVL1, IRX5, SMCHD1, MYF5, PUM1, BCOR, ALPL, GALNS, CUL7,
AMER1, FBN2, EMD, UPF3B, SLC12A2, MGAT2, FKTN, NF1, ITPR3, ATG7, CEP120, CDC42, KLHL41, PHEX, FGD1, GINS3, KLHL20, TCTN3, MAPRE2, TBL2, EBF3, RMRP, TPM2, CYP27B1, ADNP,
HSPG2, HNRNPK, NOG, TRIO, SPRTN, LRRC7, INTS1, RAF1, PLEKHM1, RIN2, EVC2, GTF2I, KDM6B, GNPTG, TRPV4, ELMO2, ACP5, TMEM270, PIGQ, WDR35, HEY2, PIK3C2A, SMAD2, DUX4L1, EPG5,
PACS1, NRAS, MSL2, PTCH1, PRR12, NAA10, MED25, ERI1, MEGF10, VDR, CRTAP, PTF1A, FOXE3, MAN2B1, BICD2, ANAPC7, LZTR1, MYL2, ABL1, VPS37A, G6PC3, BAZ1B, ALDH18A1, SOS1, ACTA1,
SPRED1, LONP1, COL3A1, RTL1, CSF1R, GLB1, GDF11, HDAC4, ZFX, ARID2, NIPBL, RBM10, KDM2B, PIK3CA, FRYL, ROR2, TBX5, PLOD2, RET, IHH, RSPRY1, ATP2B1, LAMA5, LRP2, MAX,
LOX, THSD4, DYNC2H1, SNX14, ESAM, TBCK, MYLK, WBP11, BRD4, SRPX2, SLC2A10, LMOD3, ZBTB20, LBR, NFIX, KANSL1, NEK1, MED12, LMBRD2, CFL2, RNU2-2, CHRM3, BGN, NSD2, NOTCH2,
EFEMP1, ASH1L, CDC42BPB, PDHX, HYAL2, PPP1CB, PIGY, RAB3GAP2, DVL3, ELN, DYM, NXN, TNNT1, TMCO1, ALDH3A2, ACTA2, FARSB, ZDHHC9, PIGU, ATAD3A, FBXO11, MAF, SIL1, PROKR2, ZEB2,
CHST11, COG4, BMP1, ZMIZ1, TRAF7, PRKG1, RIT1, PLAA, SOX10, EFNB1, RNU4-2, NEB, AGA, PTBP1, EEFSEC, PIGT, SPRED2, PPP1R15B, TRPM3, DICER1, SYNE1, NCF1, KDM5A, B4GALT7, SEC24D,
IFT52, RRAS2, MECP2, TNFRSF11A, DYNC2I2, REST, EFEMP2, ASPH, RRAS, TRMT10A, IGBP1, CBS, MYOD1, FHL1, PPP1R21, SV2A, SHOC2, FEM1B, HUWE1, MLXIPL, MSTO1, ORC1, DACT1, PIGS, SEL1L,
BICRA, DLK1, B3GALT6, VPS37D, ARSB, TGFB3, BRAF, CHST3, SLC34A1, LGI3, B3GLCT, FILIP1, HS2ST1, HACD1, GTF2IRD2, MFAP5, AP1G1, SELENON, FRAS1, RASA2, REL, AHDC1, PUF60, TMEM43, TTC21B,
RAD21, FLVCR1, TELO2, FZD2, TGFB2, IFT140, COL12A1, SP7, TBX3, FGFR2, CDH11, SMAD4, RAP1B, MYH11, ACTB, DHODH, VPS13B, CCDC47, RNU5B-1, COL1A2, CA2, SOX9, GJA5, KRAS, CHRNG,
VAC14, GPC4, DYNC2I1, GATA6, CYP2R1, MAU2, CLIP2, FLNA, FGFR3, TBCB, FGFR1, GNPTAB, MAP3K7, NARS1, PI4KA, KDELR2, MBTPS2, CILK1, DNMT3B, FLNB, CSGALNACT1, PYCR2, NKAP, TPM3, GTPBP1,
PIGL, MME, MTX2, SIK3, GBA1, FGFRL1, ZFPM2, IFT80, XPO1, LRP4, WNT7A, TRIP4, INPPL1, HBA1, RNF135, TBX6, DPF2, TUBB, SPECC1L, TMEM94, PIGO, ADAMTSL2, MATN3
